Diabetes
Homo sapiens, Enrichr library GeDiPNet 2023

Set type: genes associated with a disease
Resource: http://gedipnet.bicnirrh.res.in/

Genes (66):
- ZCCHC8 (zinc finger CCHC-type containing 8)
- ZPR1 (ZPR1 zinc finger)
- GRHL1 (grainyhead like transcription factor 1)
- SLC39A8 (solute carrier family 39 member 8)
- UMOD (uromodulin)
- C2 (complement C2)
- SLC30A3 (solute carrier family 30 member 3)
- HPN-AS1 (HPN antisense RNA 1)
- LIPC-AS1 (LIPC antisense RNA 1)
- WDR72 (WD repeat domain 72)
- CARMIL1 (capping protein regulator and myosin 1 linker 1)
- EIF2S3 (eukaryotic translation initiation factor 2 subunit gamma)
- THSD7B (thrombospondin type 1 domain containing 7B)
- SLC22A2 (solute carrier family 22 member 2)
- PIP5K1B (phosphatidylinositol-4-phosphate 5-kinase type 1 beta)
- GCKR (glucokinase regulator)
- FOXP2 (forkhead box P2)
- LPA (lipoprotein(a))
- LIPC (lipase C, hepatic type)
- OR2B2 (olfactory receptor family 2 subfamily B member 2)
- CERT1 (ceramide transporter 1)
- ARG1 (arginase 1)
- SEMA5B (semaphorin 5B)
- POLK (DNA polymerase kappa)
- ITPK1 (inositol-tetrakisphosphate 1-kinase)
- TRIM31 (tripartite motif containing 31)
- GATM (glycine amidinotransferase)
- PDILT (protein disulfide isomerase like, testis expressed)
- UBE2Q2 (ubiquitin conjugating enzyme E2 Q2)
- PLCG1 (phospholipase C gamma 1)
- HS6ST1 (heparan sulfate 6-O-sulfotransferase 1)
- SUGP1 (SURP and G-patch domain containing 1)
- DAB2 (DAB adaptor protein 2)
- FADS2 (fatty acid desaturase 2)
- PAX6 (paired box 6)
- CELSR2 (cadherin EGF LAG seven-pass G-type receptor 2)
- CDKN2B-AS1 (CDKN2B and CDKN2A antisense cis and trans regulatory RNA 1)
- PRKAG2 (protein kinase AMP-activated non-catalytic subunit gamma 2)
- BCAS3 (BCAS3 microtubule associated cell migration factor)
- ATP2B1 (ATPase plasma membrane Ca2+ transporting 1)
- SHROOM3 (shroom family member 3)
- FADS1 (fatty acid desaturase 1)
- BAZ1B (bromodomain adjacent to zinc finger domain 1B)
- TLR1 (toll like receptor 1)
- PLEKHH2 (pleckstrin homology, MyTH4 and FERM domain containing H2)
- TMEFF2 (transmembrane protein with EGF like and two follistatin like domains 2)
- CYP21A2 (cytochrome P450 family 21 subfamily A member 2)
- ALDH1A2 (aldehyde dehydrogenase 1 family member A2)
- APPL1 (adaptor protein, phosphotyrosine interacting with PH domain and leucine zipper 1)
- HLA-B (major histocompatibility complex, class I, B)
- SIK3 (SIK family kinase 3)
- MAML3 (mastermind like transcriptional coactivator 3)
- SLC34A1 (solute carrier family 34 member 1)
- OR12D3 (olfactory receptor family 12 subfamily D member 3)
- LINC02694 (long independently transcribed non-coding RNA 2694)
- ZFHX3 (zinc finger homeobox 3)
- HPN (hepsin)
- CPS1 (carbamoyl-phosphate synthase 1)
- HBB (hemoglobin subunit beta)
- NFATC1 (nuclear factor of activated T cells 1)
- C9 (complement C9)
- TPRKB (TP53RK binding protein)
- CUBN (cubilin)
- FTO (FTO alpha-ketoglutarate dependent dioxygenase)
- TCF7L2 (transcription factor 7 like 2)
- KAZN (kazrin, periplakin interacting protein)
